Set: GOBP_NEPHRIC_DUCT_MORPHOGENESIS
Species: Homo sapiens
Database: MSigDB 2026.2.Hs, GO biological process
Description: nephric duct morphogenesis
Exact source: GO:0072178

Members (6):
BMP4, GATA3, GPC3, LHX1, OSR1, PAX2
